Organism: Homo sapiens
Source: Enrichr library GWAS Catalog 2025
Set type: genes mapped to variants associated with a trait
Resource: https://www.ebi.ac.uk/gwas

Genes (18):
MED9, VPS13C, GCK, PEX11A, ADCY5, ABO, TBC1D4, KCNQ1, GCKR, CAMK2B, BCL2, COBLL1, SLC2A4, CLEC14A, ABCC8, TCF7L2, IGF2BP2, GIPR

Gene set: TWO-HOUR GLUCOSE
